GO term: UDP-glucose:hexose-1-phosphate uridylyltransferase activity
Species: Gallus gallus
Database: Gene Ontology annotations
Description: Catalysis of the reaction: alpha-D-galactose 1-phosphate + UDP-D-glucose = alpha-D-glucose 1-phosphate + UDP-D-galactose.
Identifier: GO:0008108
Parent terms: is a uridylyltransferase activity
Aspect: molecular function
Evidence codes: IBA biological aspect of ancestor; IEA electronic annotation

Genes annotated directly (1):
- GALT (galactose-1-phosphate uridylyltransferase): enables, IEA; IBA
